Gene set: ZNF628 human tf ARCHS4 coexpression
Species: Homo sapiens
Database: Enrichr library ARCHS4 TFs Coexp
Set type: genes whose expression correlates most with the named gene across public RNA-seq samples
Resource: http://amp.pharm.mssm.edu/archs4

Genes (299):
AC000095.12, AC004987.9, AC005077.14, AC079248.1, AC130709.1, ACIN1, ACKR5, ACSBG2, ACTL7A, ACTL7B, ACTRT2, ADAM6, ADAP1, AKAP1, AL121578.7, ANKRD30BP3, ANKRD53, AP2A1, AXDND1, BOD1L2, BPIFA3, BRD2, BRPF3, C10orf120, C10orf62,
C11orf42, C16orf78, C16orf82, C20orf141, C20orf173, C21orf140, C22orf46P, C3orf22, CABS1, CALR3, CAPN15, CAPZA3, CARM1, CBY2, CCDC136, CCDC185, CCDC187, CCDC188, CCDC196, CCDC54, CCDC63, CCDC9, CDK11A, CFAP144P1, CH507-42P11.2,
CIMAP1D, CLK2P1, CLPB, CRISP2, CSNK1G2, CST13P, CTA-246H3.8, CTB-134H23.2, CTD-2008P7.6, CYP11B1, DCAF1, DCAF15, DNAJB3P, DNAJB8, DNAJC4, DRICH1, DUS1L, DUSP21, EIF4BP8, ELOA2, EMD, ERF, ETNK2, EVX1, EVX2,
FAM153A, FAM187B, FAM238B, FAM43B, FBF1, FBRS, FBXW5, FNDC8, FSCB, FSCN1P1, FUNDC2P2, GARIN1A, GARIN1B, GARIN2, GARIN3, GARIN4, GARIN5B, GARIN6, GGN, GIGYF2, GOLGA2P6, GOLGA6B, GOLGA6C, GOLGA6D, GOLGA6L10,
GOLGA6L17P, GOLGA6L2, GOLGA6L22, GOLGA6L3P, GOLGA6L5P, GOLGA6L6, GOLGA6L7, GOLGA8F, GOLGA8G, GOLGA8K, GOLGA8O, GOLGA8T, GPR137, GTF2IP12, GTF2IP13, GTF2IP20, GTSF1L, H1-7, H1-9P, HDAC11, HLA-F, HNRNPLP2, HOMER2P1, HOMER2P2, HSPA1L,
INTS1, IQCF4P, KIF2B, KLF16, LELP1, LMF2, LMNTD2, LOXHD1, LRCH4, MEX3B, MEX3D, MROH5, MS4A14, MTRNR2L11, MYH7B, NPIPB4, NSUN4, NT5C1B, NUPR2, ODF1, ODF2, OR2H1, OR7E101P, OXCT2, OXCT2P1,
PCNX3, PCSK4, PCYT2, PGK2, PHF1, PHF7, PPAN, PPAN-P2RY11, PPP1R12C, PPP1R2C, PPP6R1, PRM1, PRM2, PRM3, PROCA1, PRR30, PRRC2A, PRSS58, RAB11FIP5, RANGAP1, RARA, REXO1, RGS22, RNASEH1P2, RNF133,
RNF148, RNF151, RP11-100G15.12, RP11-1023L17.2, RP11-104H15.12, RP11-114H24.2, RP11-1379J22.7, RP11-244K5.6, RP11-249L12.1, RP11-24M17.5, RP11-261C10.7, RP11-266L9.3, RP11-274B21.2, RP11-294C11.11, RP11-384K6.6, RP11-402G3.5, RP11-403F21.4, RP11-404K5.2, RP11-457D20.2, RP11-483E23.2, RP11-486O13.5, RP11-526D8.7, RP11-566K19.5, RP11-578F21.4, RP11-613H2.1,
RP11-632K20.6, RP11-727F15.14, RP11-798K23.3, RP11-823P9.3, RP11-848G14.5, RP11-91K8.4, RP11-974F13.5, RP11-98J23.1, RP13-254B10.1, RP4-816N1.8, RP5-860F19.8, RPS6KA4, RTP5, SCAF1, SCRIB, SEPTIN4, SF1, SF3A2, SH3GL3, SLC35G6, SLC6A10P, SLFNL1, SMCP, SMKR1, SORBS3,
SOX30, SPACA4, SPATA20, SPATA3, SPATA31A1, SPATA31C1, SPATA31C2, SPATA31D4, SPATA31D5P, SPATA31E1, SPATA31F1, SPATA31F2P, SPATA32, SPATC1, SPEM1, SPEM2, SPPL2C, SPZ1, SRRM5, STPG3, SUMO1P1, TBATA, TBC1D28, TBC1D29P, TBC1D3B,
TBC1D3G, TBC1D3P1, TBX1, TCP11, TDRD15, TEKT5, TESK1, TEX38, TEX44, TEX56P, TMCO5A, TMCO5B, TMEM191A, TMEM191B, TMEM191C, TMEM259, TMEM63B, TMPRSS4, TNP1, TNP2, TP53I13, TP53TG5, TPD52L3, TPPP2, TRIM17,
TRIM42, TSKS, TSPAN16, TSSK1B, TSSK2, TSSK3, TSSK6, TTC7A, TTLL8, TXNDC2, U51561.1, UBE2U, UBL4B, UBQLN3, UBQLNL, VN1R32P, ZBTB47, ZDHHC19, ZFPM1, ZMYND15, ZNF513, ZNF646, ZNF865, ZSWIM9
